# horizontal cell

Organism: Danio rerio
Source: Alliance of Genome Resources curated wild-type expression
Aspect: zebrafish anatomy

A neuron that laterally connects other neurons in the inner nuclear layer of the retina.

Genes expressed here (23):
- ptf1a (pancreas associated transcription factor 1a): (Hatching:Long-pec, RNA in situ) PMID:25999792
- gja9a (gap junction protein alpha 9a): (Larval:Days 14-20, immunohistochemistry) PMID:17299759; (Juvenile:Days 45-89, immunohistochemistry) PMID:19409451; 3 more
- opn4xa (opsin 4xa): (Adult, RNA in situ) PMID:21833582
- neurod4 (neuronal differentiation 4): (Pharyngula:Prim-25, RNA in situ) PMID:28926578; (Hatching:Long-pec, RNA in situ) PMID:28926578
- mdka (midkine a): (Larval:Days 21-29, immunohistochemistry) PMID:25803551; (Adult, immunohistochemistry) PMID:25803551; 10 more
- prox1a (prospero homeobox 1a): (Larval:Day 5, immunohistochemistry) PMID:19263476; (Adult, immunohistochemistry) PMID:19263476; 2 more
- opn8c (opsin 8, group member c): (Adult, RNA in situ) PMID:26450929
- gja10b (gap junction protein alpha 10 b): (Larval:Days 7-13, immunohistochemistry) PMID:17299759; (Adult, immunohistochemistry) PMID:30048782; 2 more
- sox4b (SRY-box transcription factor 4b): (Larval:Protruding-mouth, RNA in situ) PMID:25557621
- cadm3 (cell adhesion molecule 3): (Larval:Day 5, RNA in situ) PMID:18095341
- opn9 (opsin 9): (Adult, RNA in situ) PMID:26450929; (Adult, RNA in situ) PMID:27167972
- opn4b (opsin 4b): (Adult, RNA in situ) PMID:21833582
- cadm4 (cell adhesion molecule 4): (Larval:Day 5, RNA in situ) PMID:18095341
- cadm1a (cell adhesion molecule 1a): (Larval:Day 5, RNA in situ) PMID:18095341
- gja9b (gap junction protein alpha 9b): (Adult, immunohistochemistry) PMID:21811399
- isl1a (ISL LIM homeobox 1a): (Larval:Protruding-mouth, RNA in situ) PMID:19344499
- cadm2b (cell adhesion molecule 2b): (Larval:Day 5, RNA in situ) PMID:18095341
- panx1a (pannexin 1a): (Adult, immunohistochemistry) PMID:19409451; (Adult, immunohistochemistry) PMID:32533080
- gria4b (glutamate ionotropic receptor AMPA type subunit 4b): (Larval:Protruding-mouth, RNA in situ) PMID:18224707
- ompa (olfactory marker protein a): (Larval:Day 5, RNA in situ) PMID:33068532
- gria3a (glutamate ionotropic receptor AMPA type subunit 3a): (Larval:Protruding-mouth, RNA in situ) PMID:18224707
- ptmab (prothymosin alpha b): (Larval:Protruding-mouth, RNA in situ) PMID:18351673
- opn4.1 (opsin 4.1): (Adult, RNA in situ) PMID:21833582

Identifier: ZFA:0009315
Synonyms: horizontal cells
Parent terms: is a interneuron; part of retinal inner nuclear layer
